microRNA set: PPM1M
Species: Homo sapiens
Database: miEAA, miRTarBase mature

microRNAs (1):
hsa-miR-744-5p
